Structure: embryo (part 3 of 14)
Species: Mus musculus
Database: Alliance of Genome Resources curated wild-type expression
Identifier: EMAPA:16039
Parent terms: part of mouse; part of conceptus
Child terms with annotated genes: inner cell mass (905); epiblast (183); body cavity or lining (927); embryo endoderm (455); embryo ectoderm (9608); embryo mesoderm (699); primitive streak (356); organ system (15380); branchial arch (1549); tail bud (85); epithelium (5537); mesendoderm (34); connective tissue (2614); organ (14810); embryo mesenchyme (4473); body region (13315)
Aspect: anatomical structure
Further genes annotated only to more specific terms: 9537

Genes expressed here, continued:
- Rapgef1: (TS19, knock-in reporter) PMID:12466202; (TS20, RNA in situ) PMID:12466202; 4 more
- Rubie: (TS12, RT-PCR) PMID:31784461; (TS11, RNA in situ) PMID:31784461; 1 more
- Copg1: (TS11, RT-PCR) PMID:9811942
- Esrp1: (TS17, RT-PCR) PMID:23233200; (TS11, RNA in situ) PMID:23233200; 2 more
- Crhr2: (TS20, RT-PCR) PMID:15514029
- Zfp521: (TS10, RT-PCR) PMID:21326203; (TS09, RNA in situ) PMID:21326203; 3 more
- Map4: (TS20, northern) PMID:9626500; (TS21, RNA in situ) PMID:8631255
- Snx2: (TS13, RT-PCR) PMID:16214895
- Gnasas1: (TS23, RT-PCR) PMID:20427744; (TS17, RNA in situ) PMID:11118888; 1 more
- Dot1l: (TS15, knock-in reporter) PMID:18787701; (TS20, knock-in reporter) PMID:18787701; 3 more
- Niban1: (TS22, RT-PCR) PMID:17540781
- Rnu4atac: (TS15, RNA in situ) PMID:25492806
- Tssc4: (TS15, RT-PCR) PMID:15516932; (TS25, RT-PCR) PMID:15516932; 3 more
- Arhgap8: (TS19, RNA in situ) PMID:26238476
- Atad3a: (TS09, RT-PCR) PMID:23372768
- Maml3: (TS19, RNA in situ) PMID:26238476
- Wls: (TS23, RNA in situ) PMID:21267068
- Sdr9c7: (TS10, northern) PMID:12234675; (TS18, northern) PMID:12234675; 2 more
- Neo1: (TS15, RT-PCR) PMID:9264410; (TS15, northern) PMID:9264410; 15 more
- Limch1: (TS13, RNA in situ) PMID:18973680; (TS11, RNA in situ) PMID:18973680; 1 more
- Cnmd: (TS10, northern) PMID:10213081; (TS18, northern) PMID:10213081; 2 more
- Hspd1: (TS18, RNA in situ) PMID:15339983; (TS19, western) PMID:12748967; 3 more
- Bco1: (TS23, northern) PMID:11092891; (TS17, western) PMID:21285397; 11 more
- Mymk: (TS24, knock-in reporter) PMID:23868259
- Diaph1: (TS11, RT-PCR) PMID:9811942
- Ptpn12: (TS15, RT-PCR) PMID:17070019; (TS15, RT-PCR) PMID:7772023; 11 more
- Cstb: (TS13, RT-PCR) PMID:12466854; (TS19, RT-PCR) PMID:15069704; 5 more
- Zdbf2: (TS11, RT-PCR) PMID:22449967; (TS08, RT-PCR) PMID:22449967; 4 more
- Med10 (mediator complex subunit 10): (TS11, RT-PCR) PMID:9811942
- Plk3: (TS25, RT-PCR) PMID:21574244; (TS10, RT-PCR) PMID:21574244; 2 more
- Lpar2: (TS13, RT-PCR) PMID:16782887; (TS09, RT-PCR) PMID:16782887; 3 more
- Rras: (TS23, RT-PCR)
- St3gal3: (TS14, RNA in situ) PMID:10403125; (TS18, RNA in situ) PMID:10403125
- Pabpc4l (poly(A) binding protein, cytoplasmic 4-like): (TS11, RNA in situ) PMID:18973680; (TS13, RNA in situ) PMID:18973680
- Cdk9: (TS25, northern) PMID:9766517; (TS18, northern) PMID:9766517; 2 more
- Chrdl1: (TS25, northern) PMID:11401399; (TS18, northern) PMID:11401399; 1 more
- Tnni2: (TS23, RT-PCR) PMID:16124007; (TS22, RT-PCR) PMID:16124007; 3 more
- Sec24a: (TS13, RNA in situ) PMID:20215345; (TS17, RNA in situ) PMID:20215345
- Lpar6: (TS20, knock-in reporter) PMID:24194600
- Atrx: (TS17, RT-PCR) PMID:19538749; (TS10, RNA in situ) PMID:23362347; 3 more
- Amer2: (TS11, RNA in situ) PMID:20503382; (TS14, RNA in situ) PMID:20503382; 4 more
- Zrsr2 (zinc finger (CCCH type), RNA binding motif and serine/arginine rich 2): (TS23, RT-PCR)
- Fam120c: (TS10, RT-PCR) PMID:14585507; (TS18, RT-PCR) PMID:14585507; 2 more
- Tmem50b: (TS11, RNA in situ) PMID:18973680; (TS13, RNA in situ) PMID:18973680; 2 more
- Dmrtc2: (TS13, RT-PCR) PMID:12609607; (TS17, RT-PCR) PMID:12609607
- Pard3: (TS17, western) PMID:12203721; (TS17, western) PMID:10934475; 15 more
- Gadd45b: (TS09, RT-PCR) PMID:21843656; (TS17, RT-PCR) PMID:21843656; 3 more
- Rybp (RING1 and YY1 binding protein): (TS08, immunohistochemistry) PMID:16055728; (TS09, immunohistochemistry) PMID:16055728; 4 more
- Mrpl10: (TS11, RT-PCR) PMID:32987154; (TS13, RT-PCR) PMID:32987154
- 4632427E13Rik: (TS13, RNA in situ) PMID:18973680; (TS11, RNA in situ) PMID:18973680
- Tyro3: (TS20, RNase protection) PMID:7857657; (TS22, RNase protection) PMID:7857657
- Efhd1: (TS13, RNA in situ) PMID:18973680; (TS11, RNA in situ) PMID:18973680
- Gch1: (TS19, RT-PCR) PMID:25557619; (TS15, RT-PCR) PMID:25557619; 2 more
- Zfp386: (TS24, RNA in situ) PMID:15226823; (TS13, RNA in situ) PMID:18973680; 1 more
- Aktip: (TS15, northern) PMID:9383278
- Hsph1: (TS20, western) PMID:9431456; (TS23, RT-PCR); 13 more
- Gabpa: (TS15, RNA in situ) PMID:12466855; (TS23, northern) PMID:15656975; 6 more
- Pttg1ip: (TS15, RT-PCR) PMID:12466854; (TS13, RT-PCR) PMID:12466854; 3 more
- Bbc3: (TS13, RT-PCR) PMID:22402282; (TS12, RT-PCR) PMID:26334721; 5 more
- Galnt12: (TS12, RNA in situ) PMID:22008794
- Rps24 (ribosomal protein S24): (TS15, western) PMID:34752747
- Gga3: (TS14, western) PMID:22291915
- Zfp354a: (TS23, RT-PCR)
- Bcl2l12 (BCL2 like 12): (TS13, RNA in situ) PMID:18973680; (TS11, RNA in situ) PMID:18973680
- Slc29a4: (TS23, RT-PCR) PMID:17408864; (TS18, RT-PCR) PMID:17408864; 1 more
- Meltf: (TS13, RT-PCR) PMID:15716025; (TS26, RT-PCR) PMID:15716025; 2 more
- Umodl1: (TS15, RT-PCR) PMID:12466854
- Atf2: (TS20, northern) PMID:1531847; (TS22, northern) PMID:1531847
- Myh4: (TS23, RT-PCR) PMID:16124007; (TS24, RT-PCR) PMID:16124007
- Fam217b: (TS20, knock-in reporter) PMID:24194600
- Tmed10: (TS15, RT-PCR) PMID:20178780; (TS17, western) PMID:20178780
- Bub1b (BUB1B, mitotic checkpoint serine/threonine kinase): (TS21, western) PMID:24981203
- Hbegf: (TS22, RNA in situ) PMID:15965977
- Cfc1: (TS13, RNase protection) PMID:9053319; (TS12, RNA in situ) PMID:9053319; 3 more
- Erdr1x: (TS24, RNA in situ) PMID:15226823
- Kpna2: (TS23, RT-PCR)
- Atp6v0a1: (TS25, RT-PCR) PMID:10702241; (TS10, RT-PCR) PMID:10702241; 4 more
- Pes1: (TS19, RNA in situ) PMID:11112348
- BC023719: (TS24, RNA in situ) PMID:15226823
- Csk: (TS15, western) PMID:8983085; (TS12, RNA in situ) PMID:8983085; 4 more
- Tubb2a: (TS23, RNA in situ) PMID:21267068; (TS16, northern) PMID:3839797; 4 more
- Prpf4b: (TS13, RT-PCR); (TS11, RT-PCR); 1 more
- Tnfrsf19: (TS23, northern) PMID:10764796; (TS23, northern) PMID:10809768; 9 more
- Atf3: (TS23, RT-PCR)
- Cox7a2: (TS10, northern) PMID:9615220; (TS25, northern) PMID:9615220; 2 more
- Gpr50: (TS17, RT-PCR) PMID:21549111
- Rbp1: (TS11, RT-PCR) PMID:10753524; (TS22, RNase protection) PMID:1334737; 9 more
- Canx: (TS19, knock-in reporter) PMID:18528784
- Aebp1: (TS21, immunohistochemistry) PMID:15749083; (TS24, immunohistochemistry) PMID:15749083; 1 more
- Eif3d: (TS15, western) PMID:34752747
- Stag2: (TS25, immunohistochemistry) PMID:22415368
- Bche (butyrylcholinesterase): (TS19, RT-PCR) PMID:25269881
- Shroom4: (TS17, RT-PCR) PMID:16249884; (TS24, RT-PCR) PMID:16249884; 7 more
- Adamts10: (TS20, RNA in situ) PMID:15355968; (TS11, RT-PCR) PMID:20637190; 9 more
- Tbc1d4: (TS10, northern) PMID:11829485; (TS25, northern) PMID:11829485; 2 more
- Hoxd11: (TS19, RT-PCR) PMID:28188179; (TS13, RT-PCR) PMID:28188179; 10 more
- Nr2f2: (TS13, RNA in situ) PMID:8183930; (TS22, RNase protection) PMID:8530078; 4 more
- Foxs1 (forkhead box S1): (TS23, RNase protection) PMID:7689224; (TS22, RNase protection) PMID:7689224; 2 more
- Fmnl1: (TS25, northern) PMID:10958683
- Nubp1: (TS25, northern) PMID:10486206; (TS23, northern) PMID:10486206; 2 more
- Kcnq3: (TS24, RNA in situ) PMID:15226823; (TS19, RT-PCR) PMID:10854243
- Mib2: (TS19, northern) PMID:17987667; (TS21, northern) PMID:17987667; 13 more
- Psmb5: (TS17, western) PMID:39952963; (TS23, RNA in situ) PMID:21267068; 1 more
- Abcg4: (TS23, RT-PCR) PMID:12137944; (TS18, RT-PCR) PMID:12137944; 2 more
- Maged2: (TS10, RT-PCR); (TS17, RNA in situ) PMID:12533789
- Btaf1: (TS15, RNA in situ) PMID:21419221; (TS15, western) PMID:21419221; 3 more
- Mrtfa: (TS21, RNA in situ) PMID:12397177; (TS17, RNA in situ) PMID:12397177
- Cd8b1: (TS23, RT-PCR)
- Atat1: (TS21, knock-in reporter) PMID:23720746
- Abcc6: (TS21, RT-PCR) PMID:33490088; (TS24, RNA in situ) PMID:15900406; 9 more
- Zfp275: (TS19, RT-PCR) PMID:8828036; (TS20, RT-PCR) PMID:8828036; 8 more
- Cav1: (TS23, western) PMID:9662443; (TS23, northern) PMID:9662443; 3 more
- Sox2ot: (TS18, northern) PMID:19767420; (TS17, RT-PCR) PMID:34403806; 5 more
- Prkcsh: (TS20, knock-in reporter) PMID:24194600
- Rad54l2: (TS22, knock-in reporter) PMID:17374848; (TS17, RT-PCR) PMID:17374848; 1 more
- Akr1b8: (TS20, knock-in reporter) PMID:24194600
- Itga10: (TS18, RT-PCR) PMID:11731273; (TS23, RT-PCR) PMID:11731273; 1 more
- Adgrg6: (TS25, RT-PCR) PMID:15189448; (TS10, RNA in situ) PMID:15189448; 2 more
- Ly6g6d: (TS23, RT-PCR) PMID:12079290; (TS20, RT-PCR) PMID:12079290
- Slain2: (TS21, western) PMID:23077057; (TS17, western) PMID:23077057
- Dgcr6: (TS18, northern) PMID:9605865; (TS16, RT-PCR) PMID:14614146; 5 more
- Dppa2: (TS21, RT-PCR) PMID:16990585
- Phyh: (TS15, northern) PMID:11171065
- Slc39a10: (TS23, RNA in situ) PMID:21267068
- Axin2: (TS20, RT-PCR) PMID:38401832; (TS13, RNA in situ) PMID:21554866; 14 more
- Sort1: (TS13, RNA in situ) PMID:10064893
- Suv39h2 (suppressor of variegation 3-9 2): (TS23, northern) PMID:11094092; (TS21, northern) PMID:11094092; 6 more
- Neil3: (TS18, RT-PCR) PMID:19170771; (TS24, RNA in situ) PMID:15226823; 6 more
- Gmppb: (TS21, immunohistochemistry) PMID:38419795; (TS21, RNA in situ) PMID:38419795
- Pex19: (TS15, RT-PCR) PMID:11401431; (TS15, RNA in situ) PMID:11401431; 3 more
- Mrps31: (TS11, RT-PCR) PMID:32987154; (TS13, RT-PCR) PMID:32987154
- Srsf2: (TS08, northern) PMID:11101696; (TS18, northern) PMID:11101696; 6 more
- Hbb-b1: (TS23, RNA in situ) PMID:21267068; (TS21, RT-PCR) PMID:15448183; 3 more
- Ifitm6: (TS23, RT-PCR) PMID:18505827; (TS25, RT-PCR) PMID:18505827
- Uhrf1: (TS15, RT-PCR) PMID:26576615; (TS15, RT-PCR) PMID:23825703
- Commd1 (COMM domain containing 1): (TS13, RNA in situ) PMID:17371845; (TS15, RT-PCR) PMID:17371845; 5 more
- Tspan32: (TS21, RT-PCR) PMID:10950922; (TS25, northern) PMID:11396961; 6 more
- Patj: (TS20, RT-PCR) PMID:29155075
- Tcea3: (TS25, northern) PMID:9685180; (TS23, northern) PMID:9685180
- Rpl29: (TS19, western) PMID:10964519; (TS17, RNA in situ) PMID:8224911; 6 more
- Gcat (glycine C-acetyltransferase (2-amino-3-ketobutyrate-coenzyme A ligase)): (TS23, RT-PCR) PMID:15757516; (TS10, RT-PCR) PMID:15757516; 2 more
- Klk14: (TS20, knock-in reporter) PMID:24194600
- Med24: (TS15, northern) PMID:12093747; (TS23, northern) PMID:12093747; 9 more
- Prkra: (TS16, RNA in situ) PMID:18827223; (TS24, RNA in situ) PMID:15226823
- Mrpl1: (TS11, RT-PCR) PMID:32987154; (TS13, RT-PCR) PMID:32987154
- Ykt6: (TS23, RNA in situ) PMID:21267068
- H13: (TS18, RT-PCR) PMID:16730383; (TS25, RT-PCR) PMID:16730383; 5 more
- Prdx6: (TS15, northern) PMID:10395907; (TS11, northern) PMID:10395907; 2 more
- Dsn1 (DSN1 homolog, MIS12 kinetochore complex component): (TS24, RNA in situ) PMID:15226823
- Larp1: (TS15, northern) PMID:10878606; (TS17, RNA in situ) PMID:10878606; 1 more
- Whamm: (TS20, knock-in reporter) PMID:24194600
- Wnt16: (TS22, RT-PCR) PMID:21041481; (TS13, RT-PCR) PMID:15880404; 5 more
- D11Pas59: (TS17, RT-PCR) PMID:12383505; (TS22, RT-PCR) PMID:12383505
- Acd: (TS10, RT-PCR) PMID:15537664; (TS17, northern) PMID:15537664; 11 more
- Rap2b: (TS20, knock-in reporter) PMID:24194600; (TS11, RNA in situ) PMID:18973680; 1 more
- Brd7: (TS24, RNA in situ) PMID:15226823
- Gsc: (TS10, RNA in situ) PMID:25511461; (TS11, RT-PCR) PMID:27705785; 26 more
- Reck: (TS23, northern) PMID:17298979; (TS18, northern) PMID:17298979; 3 more
- Hes5: (TS12, RNA in situ) PMID:28648899; (TS13, RT-PCR) PMID:27196371; 8 more
- Rfc1: (TS24, RNA in situ) PMID:15226823
- Bco2: (TS17, RT-PCR) PMID:21285397; (TS22, RT-PCR) PMID:21285397; 1 more
- Otx1: (TS17, RT-PCR) PMID:12015293; (TS17, RNase protection) PMID:9811592; 10 more
- Camk2d: (TS24, RNA in situ) PMID:15226823
- Colec12: (TS11, RNA in situ) PMID:18973680
- Fhod3: (TS17, RNA in situ) PMID:19658189; (TS15, RNA in situ) PMID:19658189; 1 more
- Mageb3: (TS18, RT-PCR) PMID:7590750; (TS23, RT-PCR) PMID:7590750; 1 more
- Mrpl12 (mitochondrial ribosomal protein L12): (TS13, RT-PCR) PMID:32987154; (TS11, RT-PCR) PMID:32987154
- Nek2: (TS20, knock-in reporter) PMID:24194600
- P3h2: (TS23, RT-PCR) PMID:19652424; (TS25, RT-PCR) PMID:19652424; 3 more
- Ubfd1: (TS11, RT-PCR) PMID:9811942
- Casd1: (TS21, RT-PCR) PMID:12840045; (TS16, RT-PCR) PMID:12840045; 1 more
- Mcl1: (TS20, western) PMID:16227588; (TS12, RT-PCR) PMID:19004856; 5 more
- Mtcp1: (TS23, RT-PCR) PMID:9285687; (TS23, RT-PCR); 2 more
- Nup85: (TS06, knock-in reporter) PMID:26142281
- Ly6g5b (lymphocyte antigen 6 family member G5B): (TS20, RT-PCR) PMID:12079290; (TS23, RT-PCR) PMID:12079290
- H2-T11-ps: (TS19, RT-PCR) PMID:18416856; (TS15, RT-PCR) PMID:18416856; 3 more
- Dmrta1: (TS17, RT-PCR) PMID:12609607; (TS13, RT-PCR) PMID:12609607
- Bmp7: (TS12, RNA in situ) PMID:9168996; (TS13, RNA in situ) PMID:10079236; 11 more
- Mrps14: (TS13, RT-PCR) PMID:32987154; (TS11, RT-PCR) PMID:32987154
- Lpar1: (TS13, RT-PCR) PMID:16782887; (TS11, RNA in situ) PMID:18973680; 6 more
- Cep126: (TS20, knock-in reporter) PMID:24194600
- D16Ertd472e (DNA segment, Chr 16, ERATO Doi 472, expressed): (TS20, RT-PCR) PMID:12466854; (TS13, RT-PCR) PMID:12466854; 4 more
- Lcorl: (TS24, RNA in situ) PMID:15226823
- Sncg: (TS18, RT-PCR) PMID:18424589; (TS25, RT-PCR) PMID:18424589; 2 more
- Dgsh: (TS20, RT-PCR) PMID:9037598
- Slc2a2: (TS20, knock-in reporter) PMID:24194600; (TS17, northern) PMID:1289053; 8 more
- Ccn3 (cellular communication network factor 3): (TS11, RT-PCR) PMID:20637190
- Flt4: (TS22, RNase protection) PMID:7724599; (TS12, RNase protection) PMID:7724599; 13 more
- Cited4: (TS13, RT-PCR) PMID:30297694; (TS17, RT-PCR) PMID:19538749; 2 more
- Efhb: (TS16, RT-PCR) PMID:15112104; (TS09, RT-PCR) PMID:15112104
- Strap: (TS15, RNA in situ) PMID:33230114
- Dnmt3l: (TS23, RT-PCR) PMID:11306809; (TS10, RT-PCR) PMID:11306809; 5 more
- Psme2: (TS15, RT-PCR) PMID:11345588
- Ptpn18: (TS23, RT-PCR)
- Lgr6: (TS24, RT-PCR) PMID:29859889
- Lingo2: (TS20, RT-PCR) PMID:18297755; (TS13, RT-PCR) PMID:18297755; 4 more
- Rhag: (TS18, northern) PMID:10495887; (TS23, northern) PMID:10495887; 1 more
- Actr8: (TS20, knock-in reporter) PMID:24194600; (TS09, RT-PCR); 2 more
- Fgfr1: (TS23, northern) PMID:11566361; (TS23, RT-PCR) PMID:8382556; 15 more
- Bap1: (TS09, immunohistochemistry) PMID:34170818
- Per1: (TS19, RT-PCR) PMID:35149920; (TS22, RT-PCR) PMID:35149920; 13 more
- 2810001A02Rik: (TS11, RNA in situ) PMID:18973680; (TS13, RNA in situ) PMID:18973680
- Sf3b4: (TS17, RNA in situ) PMID:31900962; (TS15, RT-PCR) PMID:31900962; 4 more
- Plcb1: (TS23, RT-PCR)
- Cry2: (TS17, RT-PCR) PMID:20168089
- Cdh17: (TS19, RT-PCR) PMID:11376485; (TS25, northern) PMID:11376485; 1 more
- Cstf3: (TS22, northern) PMID:10568747; (TS16, northern) PMID:10568747; 3 more
- Adamts17: (TS11, RT-PCR) PMID:20637190
- Acaca: (TS11, RT-PCR) PMID:17210641
- Ccdc50 (coiled-coil domain containing 50): (TS22, northern) PMID:17503326
- Mab21l1: (TS15, RNA in situ) PMID:19482073; (TS17, RNA in situ) PMID:19482073; 1 more
- Bcl2l2: (TS10, RNA in situ) PMID:18973680; (TS13, RNA in situ) PMID:18973680
- Heatr1: (TS11, RNA in situ) PMID:18973680; (TS13, RNA in situ) PMID:18973680
- Cd81: (TS17, RT-PCR) PMID:17245608; (TS17, RT-PCR) PMID:20168089; 9 more
- Cdk11b: (TS16, RNA in situ) PMID:18827223; (TS06, knock-in reporter) PMID:26142281; 2 more
- Egfr (epidermal growth factor receptor): (TS21, western) PMID:7618085; (TS22, RNA in situ) PMID:15965977; 3 more
- Ing4: (TS11, RT-PCR) PMID:9811942
- Zzef1: (TS20, knock-in reporter) PMID:24194600
- Smad9: (TS10, immunohistochemistry) PMID:12351174; (TS13, knock-in reporter) PMID:16765933; 5 more
- Lrmda: (TS13, RNA in situ) PMID:22008794
- Pcsk5: (TS20, knock-in reporter) PMID:24194600; (TS26, RNA in situ) PMID:20882679
- Gpx4: (TS13, RNA in situ) PMID:16458079; (TS15, RT-PCR) PMID:18593884; 32 more
- Mir370: (TS20, RT-PCR) PMID:39382697; (TS20, RT-PCR) PMID:23399934; 3 more
- Mst1r: (TS24, RNase protection) PMID:8545120; (TS21, RNase protection) PMID:8545120; 1 more
- Mrpl55: (TS11, RT-PCR) PMID:32987154; (TS13, RT-PCR) PMID:32987154
- Cdh11: (TS15, northern) PMID:7750649; (TS19, northern) PMID:7750649; 8 more
- Dact1 (dishevelled-binding antagonist of beta-catenin 1): (TS17, RT-PCR) PMID:16881060; (TS20, northern) PMID:16881060; 15 more
- Mir465c-1: (TS11, RT-PCR) PMID:35677715; (TS17, RT-PCR) PMID:35677715
- Prkacb: (TS23, RT-PCR)
- Mir106a (microRNA 106a): (TS05, RNA in situ) PMID:19073166
- Mirc35hg: (TS23, RT-PCR) PMID:28819115; (TS18, RT-PCR) PMID:28819115; 2 more
- Hyal2: (TS18, RT-PCR) PMID:18772348; (TS23, RT-PCR) PMID:18772348; 2 more
- Ptgdr: (TS23, RT-PCR)
- Fam120b: (TS14, northern) PMID:17595322; (TS23, northern) PMID:17595322; 11 more
- Cd38: (TS23, RT-PCR)
- Rictor: (TS15, western) PMID:17043309; (TS13, western) PMID:17043309
- Ireb2: (TS18, RT-PCR) PMID:23135277; (TS23, RT-PCR) PMID:23135277; 2 more
- Frs2 (fibroblast growth factor receptor substrate 2): (TS23, RNA in situ) PMID:21267068; (TS13, RNA in situ) PMID:15094036; 2 more
- Amhr2: (TS25, RT-PCR) PMID:15342483
- Mir143: (TS17, RNA in situ) PMID:16369549; (TS15, RNA in situ) PMID:16369549
- Pfdn6: (TS16, RT-PCR) PMID:15112104; (TS09, RT-PCR) PMID:15112104; 1 more
- Pdia4: (TS11, RNA in situ) PMID:18973680; (TS13, RNA in situ) PMID:18973680
- Abi1: (TS23, western) PMID:10995551; (TS16, western) PMID:10995551; 6 more
- Prnp: (TS13, RNA in situ) PMID:18973680
- Raet1e: (TS11, RNA in situ) PMID:18973680
- Mapre1: (TS13, RNA in situ) PMID:18973680; (TS23, RT-PCR); 1 more
- Fbxw8: (TS26, knock-in reporter) PMID:17998335; (TS26, western) PMID:17998335
- Dst: (TS23, northern) PMID:9242412; (TS25, northern) PMID:9242412; 2 more
- Taf5: (TS15, RT-PCR) PMID:27026076; (TS15, western) PMID:21419221; 1 more
- Prmt1: (TS15, RT-PCR) PMID:10848611; (TS15, northern) PMID:10848611; 9 more
- Frem3: (TS25, RT-PCR) PMID:17462874; (TS24, RT-PCR) PMID:17462874; 7 more
- Galk1: (TS17, RNA in situ) PMID:10915771; (TS23, RNA in situ) PMID:21267068
- Arvcf: (TS22, RT-PCR) PMID:14614146; (TS16, RT-PCR) PMID:14614146
- Tent2: (TS23, RNA in situ) PMID:21267068
- Cyp2d26: (TS23, RT-PCR) PMID:12745259; (TS18, RT-PCR) PMID:12745259; 1 more
- Trpc6 (transient receptor potential cation channel, subfamily C, member 6): (TS20, knock-in reporter) PMID:24194600
- Eda2r (ectodysplasin A2 receptor): (TS26, RT-PCR) PMID:14749376; (TS20, RT-PCR) PMID:14749376; 2 more
- Kcnq1: (TS15, RT-PCR) PMID:9584186; (TS15, RT-PCR) PMID:15516932; 9 more
- Loricrin: (TS21, RNA in situ) PMID:41155247; (TS21, RT-PCR) PMID:30802441
- Lrrk1: (TS14, RNA in situ) PMID:23675505; (TS19, RNA in situ) PMID:23675505
- Socs3: (TS25, northern) PMID:9032278; (TS18, northern) PMID:9032278; 2 more
- Lbx1: (TS17, northern) PMID:8645601; (TS22, RT-PCR) PMID:8645601; 8 more
- Grin2b: (TS23, RT-PCR)
- Prdx2: (TS11, RT-PCR) PMID:17697936; (TS16, RT-PCR) PMID:9714804; 5 more
- Nhlh1: (TS17, RT-PCR) PMID:11401431; (TS20, northern) PMID:1729708; 8 more
- Sgsm2 (small G protein signaling modulator 2): (TS23, northern) PMID:17509819; (TS25, northern) PMID:17509819; 2 more
- Usp2: (TS11, immunohistochemistry) PMID:14686789; (TS24, RNA in situ) PMID:15226823
- Dipk2a: (TS18, RT-PCR) PMID:18651652; (TS19, RNA in situ) PMID:18651652; 4 more
- Rgs3: (TS17, RT-PCR) PMID:12036301; (TS13, northern) PMID:11034339; 7 more
- Sirt7: (TS25, northern) PMID:16618798; (TS23, northern) PMID:16618798; 2 more
- Abcc12: (TS10, RT-PCR) PMID:12801629; (TS25, RT-PCR) PMID:12801629; 2 more
- Ttpa: (TS17, northern) PMID:11076932; (TS23, northern) PMID:11076932; 1 more
- Plau: (TS24, northern) PMID:7743938; (TS26, northern) PMID:7743938; 16 more
- Med20: (TS11, RT-PCR); (TS09, RT-PCR); 1 more
- Cenph (centromere protein H): (TS20, RT-PCR) PMID:10488063; (TS26, RT-PCR) PMID:10488063; 2 more
- Suco: (TS15, northern) PMID:20440000; (TS21, RT-PCR) PMID:20440000; 2 more
- Bub1: (TS17, knock-in reporter) PMID:19617567
- Bnipl: (TS23, RNA in situ) PMID:21267068
- Pcdhb17: (TS25, RT-PCR) PMID:22415368
- Rarg: (TS20, RNA in situ) PMID:1966045; (TS21, western) PMID:1283441; 39 more
- Bcl6: (TS23, RT-PCR)
- Gdap10: (TS20, RT-PCR) PMID:10217254
- Fmn1: (TS11, RNase protection) PMID:2612902; (TS17, RNase protection) PMID:9119367; 2 more
- Riiad1: (TS20, knock-in reporter) PMID:24194600
- Sec24d: (TS13, RNA in situ) PMID:20215345; (TS17, RNA in situ) PMID:20215345
- Preb: (TS24, RNA in situ) PMID:10704286
- Chn1: (TS20, knock-in reporter) PMID:24194600
- Il17b: (TS25, northern) PMID:11738356; (TS23, northern) PMID:11738356; 1 more
- Rhbdd2: (TS17, northern) PMID:23386608
- Slc25a44: (TS24, RNA in situ) PMID:15226823
- Ppp1r9a: (TS21, RT-PCR) PMID:12840045; (TS16, RT-PCR) PMID:12840045; 4 more
- Pcsk1n: (TS14, immunohistochemistry) PMID:15018810; (TS10, immunohistochemistry) PMID:15018810; 2 more
- Rgs16: (TS22, northern) PMID:11563974
- Lmx1b: (TS17, RT-PCR) PMID:9590288
- Gper1: (TS13, RNA in situ) PMID:22008794
- Tdg: (TS21, RNA in situ) PMID:9794235; (TS24, RNA in situ) PMID:9794235; 1 more
- Rps19: (TS15, western) PMID:34752747
- Lrpprc: (TS23, northern) PMID:12071956; (TS18, northern) PMID:12071956; 2 more
- Pcyt2: (TS18, RT-PCR) PMID:24703999; (TS23, RNA in situ) PMID:21267068; 3 more
- Tpm2: (TS24, RNA in situ) PMID:15226823
- Nsd2: (TS20, RT-PCR) PMID:19383940
- Cxadr: (TS17, RT-PCR) PMID:19538749; (TS15, RT-PCR) PMID:12466854
- Shh: (TS12, RNA in situ) PMID:12361967; (TS12, RNA in situ) PMID:12835403; 47 more
- Fbxo5: (TS11, RNA in situ) PMID:16809773; (TS13, RNA in situ) PMID:16809773
- Ghrh: (TS23, RT-PCR)
- Tctn3 (tectonic family member 3): (TS15, RT-PCR) PMID:21565611
- Pcdhgc4: (TS23, RNA in situ) PMID:21267068
- Gpc2: (TS11, RNA in situ) PMID:17107664
- Prkcd: (TS17, western) PMID:8922669; (TS23, RT-PCR)
- Col6a2 (collagen, type VI, alpha 2): (TS15, RT-PCR) PMID:12466854; (TS15, RT-PCR) PMID:8806434; 6 more
- Mir211: (TS16, RT-PCR) PMID:17597072
- H4c11: (TS23, RT-PCR) PMID:21605641; (TS17, RT-PCR) PMID:21605641; 3 more
- Gnao1: (TS20, western) PMID:8078103; (TS16, western) PMID:8078103; 1 more
- Cdca5: (TS20, knock-in reporter) PMID:24194600
- Htr5b: (TS17, RT-PCR) PMID:28031476; (TS23, RT-PCR)
- Cand2: (TS23, northern) PMID:10441524; (TS25, northern) PMID:10441524; 1 more
- Foxp4: (TS18, northern) PMID:12818433; (TS20, RNA in situ) PMID:14516685; 3 more
- Adhfe1: (TS15, RT-PCR) PMID:30070635
- Gdf11: (TS25, RT-PCR) PMID:15342483; (TS13, RT-PCR) PMID:38559809; 3 more
- Edn1: (TS17, RT-PCR) PMID:15882861; (TS23, RT-PCR); 5 more
- Ppp2r5b: (TS25, northern) PMID:15095873; (TS22, northern) PMID:15095873; 3 more
- Mthfd2: (TS15, RNA in situ) PMID:15342116; (TS15, RNA in situ) PMID:19948730; 28 more
- Agap1: (TS20, western) PMID:27713690; (TS16, western) PMID:27713690
- Grid1: (TS23, RT-PCR)
- Herc2: (TS20, RNase protection) PMID:10441737; (TS22, RNase protection) PMID:10441737
- Mettl23: (TS21, RT-PCR) PMID:18564434
- Sox18: (TS16, RT-PCR) PMID:28577909; (TS15, RT-PCR) PMID:11094083; 1 more
- Tfap2d: (TS15, RT-PCR) PMID:16672719
- Fasl: (TS23, RT-PCR)
- Gje1 (gap junction protein, epsilon 1): (TS24, RT-PCR) PMID:18849090; (TS19, RT-PCR) PMID:18849090; 2 more
- Optn: (TS23, RNA in situ) PMID:21267068
- Tmeff1: (TS13, RNA in situ) PMID:11025219
- Drd3: (TS23, RT-PCR) PMID:8601467; (TS23, RT-PCR); 9 more
- Il3ra: (TS15, RT-PCR) PMID:12093914
- Mir196a-1: (TS15, RNA in situ) PMID:16369549; (TS18, northern) PMID:15105502; 4 more
- Ctnnbl1: (TS22, knock-in reporter) PMID:23343763
- Vipas39: (TS24, RNA in situ) PMID:15226823
- Frem2: (TS25, RT-PCR) PMID:17462874; (TS16, RT-PCR) PMID:17462874; 8 more
- Mrpl37: (TS11, RT-PCR) PMID:32987154; (TS13, RT-PCR) PMID:32987154
- Fam76a: (TS23, RNA in situ) PMID:21267068
- Loxl3: (TS22, western) PMID:26307084
- Smad2: (TS10, immunohistochemistry) PMID:12799085; (TS13, western) PMID:12799085; 15 more
- Map2k6: (TS23, RT-PCR)
- Zfp768: (TS21, immunohistochemistry) PMID:40133474
- Calm5: (TS23, northern) PMID:15922673; (TS25, northern) PMID:15922673
- Ankrd33b: (TS11, RNA in situ) PMID:22008794
- Mir301: (TS19, knock-in reporter) PMID:22570807
- Kif7: (TS15, RT-PCR) PMID:27340223
- Cdh4: (TS20, knock-in reporter) PMID:24194600
- Nat1 (N-acetyl transferase 1): (TS17, RT-PCR) PMID:9929513; (TS26, RT-PCR) PMID:9929513; 1 more
- Rilpl1: (TS15, RT-PCR) PMID:20178780; (TS15, RNA in situ) PMID:20178780
- Tmod1: (TS15, western) PMID:14657235; (TS17, western) PMID:14657235; 4 more
- Piwil4: (TS12, RNA in situ) PMID:22008794; (TS13, RNA in situ) PMID:22008794
- Uqcc1: (TS20, RNA in situ) PMID:11118897
- Mir541: (TS20, RT-PCR) PMID:39382697
- Sdcbp: (TS15, RT-PCR) PMID:23180153; (TS17, RT-PCR) PMID:23180153; 1 more
- Amigo1: (TS20, knock-in reporter) PMID:24194600
- Prkdc: (TS24, RNA in situ) PMID:15226823
- Ugt2b34: (TS23, RNA in situ) PMID:21267068
- Inhbc: (TS25, RT-PCR) PMID:15342483; (TS22, RNase protection) PMID:8838799; 2 more
- Rnf10: (TS20, knock-in reporter) PMID:24194600
- Tcf3: (TS24, RNA in situ) PMID:15226823; (TS22, northern) PMID:8001124; 1 more
- Hspg2: (TS22, RT-PCR) PMID:9337134; (TS19, immunohistochemistry) PMID:10352025; 8 more
- Zfp51: (TS18, northern) PMID:10384051; (TS23, northern) PMID:10384051; 2 more
- Ush1g: (TS23, RT-PCR) PMID:12588793; (TS25, RT-PCR) PMID:12588793
- Casq2: (TS26, RT-PCR) PMID:15777620; (TS24, RT-PCR) PMID:15777620; 3 more
- Vmn2r-ps57: (TS23, RT-PCR) PMID:9344650
- Smad4: (TS17, RT-PCR) PMID:22046433; (TS15, RT-PCR) PMID:22046433; 15 more
- Akr1c18 (aldo-keto reductase family 1, member C18): (TS21, RT-PCR) PMID:18667791; (TS26, RT-PCR) PMID:18667791; 1 more
- Notch2 (notch 2): (TS22, northern) PMID:11171333; (TS23, RT-PCR); 9 more
- Nat2: (TS19, western) PMID:17896208; (TS26, RT-PCR) PMID:9929513; 2 more
- Srp9: (TS20, knock-in reporter) PMID:24194600
- Sgo1: (TS23, knock-in reporter) PMID:28465207; (TS15, knock-in reporter) PMID:28465207; 2 more
- Taf8: (TS13, knock-in reporter) PMID:11076765; (TS09, knock-in reporter) PMID:11076765; 8 more
- Sigmar1 (sigma non-opioid intracellular receptor 1): (TS23, northern) PMID:14622179; (TS11, northern) PMID:14622179; 4 more
- Abca7: (TS25, northern) PMID:11435699; (TS23, northern) PMID:11435699; 10 more
- Zfp385a: (TS24, RNA in situ) PMID:15226823; (TS22, RNA in situ) PMID:18554416
- Mgat1: (TS15, RNA in situ) PMID:8563140
- Msmo1: (TS12, RT-PCR) PMID:21305474
- Fgf2: (TS14, RT-PCR) PMID:10700190; (TS10, immunohistochemistry) PMID:7734143; 16 more
- Vamp3: (TS11, RNA in situ) PMID:18973680; (TS13, RNA in situ) PMID:18973680
- Htr1a: (TS23, RT-PCR); (TS20, knock-in reporter) PMID:24194600; 1 more
- Acbd5: (TS26, RT-PCR) PMID:28609438
- Fam181b: (TS19, RNA in situ) PMID:26238476
- Fermt1: (TS19, RT-PCR) PMID:16876785; (TS20, RT-PCR) PMID:16876785; 9 more
- Eno3: (TS23, RT-PCR); (TS22, RNA in situ) PMID:17626619
- Pdyn: (TS22, RT-PCR) PMID:10657497; (TS22, RNA in situ) PMID:9746745; 9 more
- Mreg: (TS10, northern) PMID:15550542; (TS23, northern) PMID:15550542; 2 more
- Nkd1: (TS23, northern) PMID:11274398; (TS25, northern) PMID:11274398; 2 more
- Hacd4: (TS23, RNA in situ) PMID:21267068
- Cxxc4 (CXXC finger 4): (TS17, RNA in situ) PMID:26238476; (TS18, northern) PMID:11113207; 4 more
- Bmyc: (TS15, RNase protection) PMID:11742404
- Pias3: (TS21, RT-PCR) PMID:10854042; (TS13, RT-PCR) PMID:10854042; 6 more
- Gpn1: (TS25, northern) PMID:12588985; (TS23, northern) PMID:12588985; 2 more
- Hoxc5 (homeobox C5): (TS19, northern) PMID:8903739; (TS13, RNA in situ) PMID:24651482; 10 more
- Sipa1l1: (TS20, knock-in reporter) PMID:24194600
- Slitrk4: (TS23, northern) PMID:14550773; (TS17, northern) PMID:14550773; 7 more
- Dnm3: (TS19, northern) PMID:15885504; (TS17, RT-PCR) PMID:15885504; 12 more
- Cimap3: (TS13, RNA in situ) PMID:22008794
- Tfpi: (TS11, RT-PCR) PMID:11154109; (TS17, RT-PCR) PMID:11154109; 11 more
- Nup107: (TS15, western) PMID:18539113
- Ecsit: (TS12, RNA in situ) PMID:14633973; (TS10, RNA in situ) PMID:14633973; 1 more
- Slc1a7: (TS23, RNA in situ) PMID:21267068; (TS24, RNA in situ) PMID:15226823
- Clk2: (TS24, RNA in situ) PMID:15226823
- Prkab1: (TS20, knock-in reporter) PMID:24194600
- Ssh2: (TS22, western) PMID:18442045
- Rxfp3: (TS25, northern) PMID:15351514; (TS18, northern) PMID:15351514; 1 more
- Cox15: (TS21, RT-PCR) PMID:17671812
- Dnajc7: (TS20, knock-in reporter) PMID:24194600
- Trappc10 (trafficking protein particle complex 10): (TS15, RT-PCR) PMID:12466854
- St6galnac3: (TS18, RT-PCR) PMID:10207017; (TS20, RT-PCR) PMID:10207017; 1 more
- Dgcr2 (DiGeorge syndrome critical region gene 2): (TS22, RT-PCR) PMID:14614146; (TS16, RT-PCR) PMID:14614146; 15 more
- Mir465d: (TS11, RT-PCR) PMID:35677715; (TS17, RT-PCR) PMID:35677715
- Wnt7a: (TS13, RT-PCR) PMID:15880404; (TS23, northern) PMID:2279700; 13 more
- Rbbp7: (TS15, western) PMID:12376095; (TS19, western) PMID:12376095; 6 more
- G6pc1: (TS24, RT-PCR) PMID:27904043
- Mir124a-2 (microRNA 124a-2): (TS17, RNA in situ) PMID:16369549; (TS15, RNA in situ) PMID:16369549
- Mir190a: (TS17, RNA in situ) PMID:16369549
- Elf2 (E74-like factor 2): (TS24, RNA in situ) PMID:15226823
- Bmpr2: (TS12, RNA in situ) PMID:19393343; (TS10, RNA in situ) PMID:19393343; 8 more
- Plagl1: (TS17, RT-PCR) PMID:20168089; (TS17, RT-PCR) PMID:21549111; 4 more
- Igfbp5: (TS15, RNA in situ) PMID:17328885; (TS15, RNA in situ) PMID:10926090; 9 more
- Sdhaf1: (TS20, knock-in reporter) PMID:24194600
- Mir19b-2: (TS15, RNA in situ) PMID:16369549; (TS13, RT-PCR) PMID:21660949; 3 more
- Hnf4a: (TS09, immunohistochemistry) PMID:14666509; (TS06, RT-PCR) PMID:12748966; 4 more
- Ehd3: (TS23, northern) PMID:12121420; (TS10, northern) PMID:12121420; 9 more
- Mcm2: (TS26, RNA in situ) PMID:15953540; (TS20, RNA in situ) PMID:15953540; 1 more
- Pnpla7: (TS24, RNA in situ) PMID:15226823
- E4f1: (TS25, northern) PMID:9530632; (TS23, northern) PMID:9530632; 2 more
- Clptm1l: (TS23, RNA in situ) PMID:21267068
- Mrpl44: (TS13, RT-PCR) PMID:32987154; (TS13, RT-PCR) PMID:32376682; 7 more
- Capsl: (TS10, RNA in situ) PMID:14613977; (TS15, RNA in situ) PMID:14613977; 1 more
- Psmc2: (TS22, northern) PMID:9107682; (TS24, northern) PMID:9107682
- Hoxb5: (TS20, RNase protection) PMID:8105001; (TS23, RT-PCR); 22 more
- Vbp1: (TS26, northern) PMID:9931330; (TS22, northern) PMID:9931330; 9 more
- Abcb1b: (TS14, RT-PCR) PMID:16458078; (TS10, RT-PCR) PMID:16458078
- Nfatc3: (TS18, northern) PMID:9388475; (TS25, northern) PMID:9388475; 2 more
- Mrps21: (TS13, RT-PCR) PMID:32987154; (TS11, RT-PCR) PMID:32987154
- Slc2a3: (TS20, northern) PMID:1289053; (TS23, RNA in situ) PMID:21267068; 5 more
- Mkrn1: (TS23, northern) PMID:10843807; (TS18, northern) PMID:10843807; 1 more
- Lhx4: (TS19, northern) PMID:7913017; (TS24, northern) PMID:7913017; 4 more
- Arrb2: (TS20, knock-in reporter) PMID:24194600
- Ttbk2: (TS16, RNA in situ) PMID:18827223
- Wnt5b: (TS22, northern) PMID:2279700; (TS13, RT-PCR) PMID:15880404; 17 more
- Vill: (TS10, northern) PMID:9032278
